Disease: Alport syndrome 2
Species: Rattus norvegicus
Database: Rat Genome Database disease ontology annotations
Description: An Alport syndrome that has material basis in homozygous or compound heterozygous mutation in the COL4A3 or the COL4A4 gene, both of which map to chromosome 2q.
Identifier: DOID:0110033
Synonyms: Alport syndrome 2, autosomal recessive; Alport syndrome type 2; ATS2; autosomal recessive Alport syndrome
Parent terms: is a autosomal recessive disease; is a Alport syndrome
Evidence codes: ISO sequence orthology; ISS sequence or structural similarity

Genes annotated directly (5):
- Cacna1d (calcium voltage-gated channel subunit alpha1 D): ISO from ClinVar PMID:25741868
- Ccr1 (C-C motif chemokine receptor 1): ISO PMID:15716328
- Col4a3 (collagen type IV alpha 3 chain): ISO from ClinVar PMID:23297803; ISS from MouseDO
- Col4a4 (collagen type IV alpha 4 chain): ISO from CTD; ISO from OMIM; ISO from ClinVar PMID:11375996; 1 more
- Mpv17 (mitochondrial inner membrane protein MPV17): ISS from MouseDO
